GO term: azurophil granule
Species: Macaca mulatta
Database: Gene Ontology annotations
Description: Primary lysosomal granule readily stainable with a Romanowsky stain.
Identifier: GO:0042582
Synonyms: primary granule
Parent terms: is a primary lysosome; is a secretory granule
Child terms with annotated genes: azurophil granule membrane (5); azurophil granule lumen (5)
Aspect: cellular component
Evidence codes: IEA electronic annotation

Genes annotated directly (1):
- ELANE (elastase, neutrophil expressed): is active in, IEA

Genes annotated directly: located in, IEA (10):
- GNS (glucosamine (N-acetyl)-6-sulfatase)
- ANXA11 (annexin A11)
- AZU1 (azurocidin 1)
- STXBP2 (syntaxin binding protein 2)
- STX7 (syntaxin 7)
- SNAP23 (synaptosome associated protein 23)
- HEXA (hexosaminidase subunit alpha)
- STX3 (syntaxin 3)
- MPO (myeloperoxidase)
- HEXB (hexosaminidase subunit beta)

Further genes annotated to more specific terms (8):
FUCA2, FUCA1, VAMP8, GZMM, A0A5F7Z9Q7, LAMP2, LAMP1, VAMP7
